# Progressive familial intrahepatic cholestasis type 1

Organism: Homo sapiens
Source: Orphanet rare diseases and associated genes

PFIC1, a type of progressive familial intrahepathic cholestasis (PFIC), is an infantile hereditary disorder in bile formation that is hepatocellular in origin and associated with extrahepatic features.

Associated genes (2):
- ATP8B1 (ATPase phospholipid transporting 8B1): disease-causing germline mutation(s), PMID:20301474
- MYO5B (myosin VB): disease-causing germline mutation(s), PMID:27532546

Identifier: ORPHA:79306
Parent terms: is a Progressive familial intrahepatic cholestasis
